WNT5A-dependent internalization of FZD4
Homo sapiens, miEAA, miRPathDB Reactome mature

microRNAs (2):
hsa-miR-34a-5p hsa-miR-92a-3p
